Organism: Mus musculus
Source: Enrichr library MGI Mammalian Phenotype Level 4 2024
Set type: genes associated with a phenotype
Resource: http://www.informatics.jax.org/

Genes (169):
Ces1g, Clock, Hspa12a, Gnas, Stra6, Pnpla2, Sorbs1, Phox2a, Kcnj11, Pik3r2, Zbed6, Foxa3, Xaf1, Tgm2, Kmt2d, Sstr5, Alkal2, Rcan2, Tlr2, Alkbh7, Cbl, Gpr21, Ppp1r3c, Zbtb22, Agtr2,
Crhr2, Adig, Irx3, Zbtb20, Insr, Socs3, Prkab1, Cidec, Ncor2, Inpp5k, Fstl3, Abhd11, Sgms1, Ptpn11, Eprs1, Clstn3, Dgat1, Lclat1, Vcp, E2f1, Gcg, Ppara, Thra, Pik3r1, Ahsg,
Sertad2, Nos2, Degs1, Socs7, Cisd2, Col1a1, Grb10, Slc17a9, Ucp3, Dok1, Leprot, Samd4, Epm2a, Ncor1, G0s2, Lrp6, Rapgef3, Mbd5, Cnot3, Sgms2, Crebbp, Sik1, Pparg, Angptl2, Il10,
Jmjd8, Akap5, Mapk8, Lrrc8c, Ccdc3, Crbn, Kl, Noct, Ppp1r3g, Lnpep, Hmga1, Gprc6a, Arrdc3, Kcna3, Vipr1, Ncoa3, Scd1, Apmap, Phip, Chrm3, Pask, CCL13, Ccdc92, Mstn, Pla2g1b,
Cltrn, Prkcq, Abcc9, Ppargc1a, Rps6, Cideb, Cxcl14, Mir92b, Hif1an, Grb14, Oma1, Inppl1, Lepr, Akt1, Cnr1, Slc13a5, Mapk8ip1, Cyb5r4, Zfp217, Gcgr, C1qtnf5, Impact, Bcat2, Igf2bp2, Spp1,
Or4m1, Ptpn1, Bub1b, ZNF251, Cadps2, Gsk3a, Mark2, Ikbke, Ip6k1, Pbx1, Pip4k2b, Gpr82, Mapk13, St3gal5, Prkcd, Ffar1, Sra1, Elovl6, Fabp5, Vipr2, Esr2, Maf1, Crtc2, Hint2, Slc19a2,
Sirt6, Abhd6, Foxo6, Bmal1, LINC01157, Mtfmt, Cebpb, Atf4, Plin5, Cacna1d, Fabp3, Ghr, INS, Rps6kb1, Gpr68, Usp20, Txnip, Pde10a, Mgll

Set: Increased Insulin Sensitivity MP:0002891
